Organism: Schizosaccharomyces pombe
Source: PomBase single-locus phenotype annotations

Genes whose perturbation gives this phenotype (5):
- ssb1 (DNA replication factor A subunit Ssb1): rad11- (unknown, Not assayed or wild type, cell growth assay) PMID:9658208
- rad15 (transcription factor TFIIH complex subunit Rad15): rad5-158 (unknown, Not assayed or wild type, cell growth assay) PMID:9658208
- rad13 (DNA repair nuclease Rad13): rad13-A (unknown, Not assayed or wild type, cell growth assay) PMID:9658208
- rhp7 (DNA repair protein): rad7-185 (unknown, Not assayed or wild type, cell growth assay) PMID:9658208
- rad16 (DNA repair endonuclease XPF): rad16-U (partial_amino_acid_deletion, Not assayed or wild type, cell growth assay) PMID:9658208

Phenotype: sensitive to tetraplatin
A phenotype observed in the vegetative growth phase of the life cycle in which cells show increased sensitivity to tetraplatin. Cells stop growing (and may die) at a concentration of tetraplatin that allows wild type cells to grow.
Identifier: FYPO:0004409
Synonyms: hypersensitive to tetraplatin; sensitive to tetraplatin during vegetative growth
Parent terms: is a increased sensitivity to chemical during vegetative growth
